GO term: DNA ligase IV complex
Species: Caenorhabditis elegans
Database: Gene Ontology annotations
Description: A eukaryotically conserved protein complex that contains DNA ligase IV and is involved in DNA repair by non-homologous end joining; in addition to the ligase, the complex also contains XRCC4 or a homolog, e.g. Saccharomyces Lif1p.
Identifier: GO:0032807
Synonyms: DNA ligase IV-XRCC4 complex
Parent terms: is a nonhomologous end joining complex; is a nuclear protein-containing complex
Aspect: cellular component
Evidence codes: IBA biological aspect of ancestor

Genes annotated directly (1):
- lig-4 (DNA ligase IV): part of, IBA
